Organism: Gallus gallus
Source: Gene Ontology annotations
Aspect: biological process
Evidence codes: IEA electronic annotation

Genes annotated directly (1):
- ITGA6 (integrin subunit alpha 6): involved in, IEA

GO term: ectodermal cell differentiation
The process in which relatively unspecialized cells acquire specialized structural and/or functional features of an ectodermal cell. Differentiation includes the processes involved in commitment of a cell to a specific fate.
Identifier: GO:0010668
Parent terms: is a cell differentiation; part of ectoderm development
